# dengue hemorrhagic fever

Organism: Homo sapiens
Source: Alliance of Genome Resources disease annotations
Evidence codes: IAGP association of genotype and phenotype; IEP expression pattern

A dengue disease that occurs when a person experiences a second infection with a heterologous Dengue virus (Orthoflavivirus denguei) serotype, which is transmitted by Aedes mosquito bite. The infection has symptom hemorrhagic lesions of the skin, has symptom thrombocytopenia, has symptom reduction in the fluid part of the blood, and has symptom high fever. Four distinct Dengue virus serotypes have been identified.

Associated genes (8):
- SLC6A4 (solute carrier family 6 member 4): implicated, IAGP PMID:30452889
- TAP2 (transporter 2, ATP binding cassette subfamily B member): implicated, IAGP PMID:18071882
- KIR3DS1 (killer cell immunoglobulin like receptor, three Ig domains and short cytoplasmic tail 1): implicated, IAGP PMID:32524212
- FCGR2A (Fc gamma receptor IIa): implicated, IAGP PMID:22817980
- IL21 (interleukin 21): marker, IEP PMID:24858204
- CD209 (CD209 molecule): implicated, IAGP PMID:15838506; IAGP PMID:21245921
- CD1D (CD1d molecule): marker, IEP PMID:24945350
- IFNL1 (interferon lambda 1): implicated, IAGP PMID:31981768

Identifier: DOID:12206
Synonyms: dengue haemorrhagic fever; DHF; hemorrhagic dengue; Philippine Hemorrhagic Fever; severe dengue; Singapore hemorrhagic fever
Parent terms: is a dengue disease
